Organism: Homo sapiens
Source: Harmonizome dataset DisGeNET Gene-Disease Associations
Set type: disease
Association: gene-disease associations curated from genetic association studies
Measurement: genetic association by data aggregation from genome-wide association and other genetic association studies

Genes (15):
GABRG2, VCX3A, GNAS, GRIN2A, SYNGAP1, MAOA, BAG3, TRAPPC11, SRPX2, TRIO, YY1AP1, AFF2, KCNMA1, VPS11, ENTPD1

Gene list: Borderline Intellectual Disability
Link: https://www.disgenet.org/browser/0/1/0/C0006009
